Organism: Homo sapiens
Source: MSigDB 2026.2.Hs, GO biological process

Members (103):
MIR98 RORC BMP6 NR1H4 MIR96 PRKACA CHLSN STUB1 SNAI1 SEC14L2 IGFBP7 POMC ACADL SREBF2 CLCN2 LDLRAP1 BMP2 ARV1 REST GGCX KPNB1 FGFR4 DKKL1 PROX1 MBTPS2
DGKQ MIR33A ERLIN1 CYP7A1 TSPO CGA GNAI1 SCP2 LPCAT3 ABCG4 ASAH1 MIR185 AGT RORA INSIG1 ABCA2 MIR342 ABCG1 AQP8 IFNG STARD4 GFI1 GNB3 EGR1 AGTR1
NR5A2 WNT4 CES1 LDLR SNAI2 APOA1 STAR DAB2 DGAT2 NR1D1 CH25H QKI MARCHF6 APOE MBTPS1 TNF UGT1A8 SREBF1 SIRT1 ERLIN2 PAQR3 NR0B1 ADM MIR30C1 POR
EPHX2 NFKB1 GAL NR5A1 CREB1 FGF19 AKR1C3 FGF1 H6PD FSHB UGT1A1 ACADVL TTC39B GPR146 MAPK1 FANCD2OS MIR27A SCAP MIR27B MIR548P DKK3 BMP5 MIR182 GPRC6A FMO5
PRKAA1 BGLAP MC2R

Gene list: GOBP_REGULATION_OF_STEROID_METABOLIC_PROCESS
regulation of steroid metabolic process
Exact source: GO:0019218
